# autosomal recessive intellectual developmental disorder 71

Organism: Caenorhabditis elegans
Source: Alliance of Genome Resources disease annotations
Evidence codes: IEA electronic annotation

An autosomal recessive intellectual developmental disorder that has material basis in homozygous mutation in the ALKBH8 gene on chromosome 11q22.

Associated genes (1):
- alkb-8 (Fe2OG dioxygenase domain-containing protein): implicated via orthology, IEA based on ALKBH8 (Hsa)

Identifier: DOID:0081232
Synonyms: ALKBH8-RELATED CONDITION; autosomal recessive mental retardation 71; MRT71
Parent terms: is a autosomal recessive intellectual developmental disorder
